Organism: Bos taurus
Source: Gene Ontology annotations
Aspect: biological process
Evidence codes: IEA electronic annotation

Genes annotated directly (2):
- CRY1 (cryptochrome circadian regulator 1): involved in, IEA
- CRY2 (cryptochrome circadian regulator 2): involved in, IEA

GO term: negative regulation of glucocorticoid secretion
Any process that stops, prevents or reduces the frequency, rate or extent of glucocorticoid secretion.
Identifier: GO:2000850
Parent terms: is a negative regulation of corticosteroid hormone secretion; is a regulation of glucocorticoid secretion
Regulates: negatively regulates glucocorticoid secretion
